Organism: Homo sapiens
Source: ChEA3, ARCHS4 co-expression library
Content: the 300 genes whose expression follows the factor's most closely across public RNA-seq samples

Co-expressed genes (300):
KRT18P52, PTEN, OR4V1P, DCX, HSPH1, PLA2G4C, SPATA6L, U2AF2, TRAPPC13P1, NACC1, ZNF774, TIGD1, ATXN7L3, LUZP2, SZRD1, GANAB, TRAF7, RAB1B, SOX11, UPF1, LHFPL5, EFCAB6, RNFT2, KCNV1, TCF23,
ZNF292, HDGF, BAG6, ETNK1, MINK1, NXNL2, EIF4G1, PRKCSH, PRRC2A, CCDC90B, ZNF566, NUCB1, HSPE1P23, ARF3, HNRNPL, ZDHHC15, NFE2L1, MOGS, ZNF713, PRPF19, SDF4, INPPL1, NELFB, NOP9, FOXL2NB,
CHMP4B, DAZAP1, P4HB, ASPA, KIR3DX1, MGAT4B, GSTA4, WNK3, RSPRY1, TMEM259, CFAP69, ZNF674, CLUH, MEIOC, CAPNS1, PTPA, PDS5B, NPAP1, SLFN12L, DPYSL2, GNB1, HTRA4, LRRC59, GTF2IP7, GNB2,
RAB35, DELEC1, SNRNP70, INTS1, YKT6, OR5B2, PCDHGA8, OLA1P3, ZFP14, RGPD5, TRIM28, MARCKS, PPP6R1, HTN1, EPPIN, CCDC38, POU5F2, TPH2, FAM9B, RAB5C, ZNF37A, L3MBTL4, ZNF568, ZNF598, CENPB,
BSG, IQCF3, WDR1, PKD1L2, SCAF1, SOX4, GPR137C, HNRNPUL1, ABCA9, TMC2, TAOK2, FAM76A, PCDHA4, SBF1, CATSPERB, APH1A, MORF4L1, EFCAB3, AKT1, AKR1B15, ZNF471, SBNO1, UBE2W, HCAR1, SANBR,
CFAP92, CFAP221, TUBA1A, GLYR1, CCDC169, CCDC122, ATP1A1, STMN1, ACTN4, ISY1-RAB43, TCF4, PCBD2, MLLT11, ERF, PBX2, TRIM73, PATE4, GALR1, ANKRD20A19P, CTDNEP1, MAGI2, DVL1, LASP1, SSBP2, DYNAP,
SMG5, ZNF835, FAM227A, LDHAL6CP, WSB1, NPFFR1, ZBTB8B, SLC14A2, KIF6, ZNF99, EIF4H, HNRNPAB, FAM228B, PCNX3, MOGAT3, EEF2, PPP5D1P, FLII, METTL6, VARS1, TEX9, SCRIB, PPP1R9B, SND1, ARHGDIA,
ARL17B, TPD52L2, ZNF891, PSMD3, SLC39A7, CARM1, HNRNPUL2-BSCL2, MYH9, DCAF15, GRINA, IGFL4, SHC4, CSNK1G2, PRDM5, TMED9, EVI5, ACIN1, FGF13, CHRM5, ANAPC2, SART1, TRAPPC2, TMEM105, ARFGAP1, CIC,
PES1, KLHL7, ZC3H7B, THAP6, EFCAB5, HNRNPUL2, PPP1R12C, KDM5C, RPS6KA4, EIF5A, MARCHF6, TFE3, TTC3, STRN4, ZNF626, TKT, CLPTM1, BTBD2, BLTP2, RANBP17, ATAD3A, AMD1P4, AP3D1, SEC61A1, EIF3B,
MLLT1, SH3BP5L, OR7D2, SLC4A2, ATP1A4, FAM120A, NUGGC, IRAK1, ZNF665, LINC02210, TLE5, HDLBP, DNM2, CNOT12, KCTD19, EYS, CSNK1A1, GPR82, CDC42BPB, ATN1, INO80E, ZNF621, ZNF716, SRSF6, ZSCAN30,
HTR3B, NCLN, PTPN23, ZNF382, MLEC, PDCD6IPP2, PLEKHD1, CFL1P1, KLHL28, INTU, ANKRD52, SUGT1, SEPTIN9, PLXNB2, RUFY2, LMNB2, RO60, ZNF557, LCOR, HIRA, MYO1C, GABPB2, PRKACA, UBTF, CORO1B,
ZNF793, UBE2M, NREP, CERS2, SF3A1, N4BP2L2, MAZ, PRR12, TBC1D32, MARK2, ZNF644, ZNF19, KLF16, TEX15, ADGRD2, NOMO2, NEURL4, PGAP6, MTA1, TCAF2, ZNF667, DDX54, LSM14B, LCLAT1, TMEM213

Transcription factor: ZNF624 (zinc finger protein 624)
